Organism: Homo sapiens
Source: miEAA, miRPathDB Reactome mature

microRNAs (9):
hsa-miR-186-5p, hsa-miR-324-5p, hsa-miR-331-3p, hsa-miR-488-3p, hsa-miR-493-3p, hsa-miR-615-3p, hsa-miR-651-3p, hsa-miR-653-5p, hsa-miR-92a-3p

microRNA set: Vpu mediated degradation of CD4
